Organism: Arabidopsis thaliana
Source: Gene Ontology annotations
Aspect: molecular function
Evidence codes: IEA electronic annotation

Genes annotated directly (1):
- AT5G65860 (ankyrin repeat family protein): enables, IEA

GO term: protein arginine N5-methyltransferase activity
Catalysis of the transfer of a methyl group from S-adenosyl-L-methionine to the delta-nitrogen atom of peptidyl-arginine residues. The reaction is S-adenosyl-L-methionine + [protein]-L-arginine = S-adenosyl-L-homocysteine + [protein]-N5-methyl-L-arginine.
Identifier: GO:0019702
Synonyms: protein arginine N5-methylase activity; protein-arginine delta-N-methyltransferase activity; protein-arginine N5-methyltransferase activity; type IV PRMT activity; type IV protein arginine methyltransferase activity
Parent terms: is a protein-arginine N-methyltransferase activity
